ROS in Angiotensin Mediated Cardiovascular Remodeling and Hypertrophy
Homo sapiens, Enrichr library Elsevier Pathway Collection

Set type: genes taking part in a curated pathway
Resource: http://www.transgene.ru/disease-pathways/

Genes (51):
- ACE (angiotensin I converting enzyme)
- ADAM17 (ADAM metallopeptidase domain 17)
- AGT (angiotensinogen)
- AGTR1 (angiotensin II receptor type 1)
- AKT1 (AKT serine/threonine kinase 1)
- COL1A2 (collagen type I alpha 2 chain)
- COL3A1 (collagen type III alpha 1 chain)
- EGFR (epidermal growth factor receptor)
- EIF4E (eukaryotic translation initiation factor 4E)
- EIF4EBP1 (eukaryotic translation initiation factor 4E binding protein 1)
- EIF4EBP2 (eukaryotic translation initiation factor 4E binding protein 2)
- FN1 (fibronectin 1)
- GNAQ (G protein subunit alpha q)
- GRB2 (growth factor receptor bound protein 2)
- HBEGF (heparin binding EGF like growth factor)
- HSPB1 (heat shock protein family B (small) member 1)
- JAK2 (Janus kinase 2)
- MAP2K1 (mitogen-activated protein kinase kinase 1)
- MAP2K2 (mitogen-activated protein kinase kinase 2)
- MAP2K3 (mitogen-activated protein kinase kinase 3)
- MAP2K4 (mitogen-activated protein kinase kinase 4)
- MAP2K6 (mitogen-activated protein kinase kinase 6)
- MAP2K7 (mitogen-activated protein kinase kinase 7)
- MAP3K5 (mitogen-activated protein kinase kinase kinase 5)
- MAPK1 (mitogen-activated protein kinase 1)
- MAPK14 (mitogen-activated protein kinase 14)
- MAPK8 (mitogen-activated protein kinase 8)
- MAPKAPK2 (MAPK activated protein kinase 2)
- MKNK1 (MAPK interacting serine/threonine kinase 1)
- MMP2 (matrix metallopeptidase 2)
- MMP9 (matrix metallopeptidase 9)
- MTOR (mechanistic target of rapamycin kinase)
- PDPK1 (3-phosphoinositide dependent protein kinase 1)
- PPP2R1A (protein phosphatase 2 scaffold subunit Aalpha)
- PTK2B (protein tyrosine kinase 2 beta)
- PTPN1 (protein tyrosine phosphatase non-receptor type 1)
- PTPN11 (protein tyrosine phosphatase non-receptor type 11)
- PTPN6 (protein tyrosine phosphatase non-receptor type 6)
- RAC1 (Rac family small GTPase 1)
- RAF1 (Raf-1 proto-oncogene, serine/threonine kinase)
- RASGRF1 (Ras protein specific guanine nucleotide releasing factor 1)
- RASGRP1 (RAS guanyl releasing protein 1)
- REN (renin)
- RPS6KB2 (ribosomal protein S6 kinase B2)
- SHC1 (SHC adaptor protein 1)
- SMAD3 (SMAD family member 3)
- SMPD1 (sphingomyelin phosphodiesterase 1)
- SOD1 (superoxide dismutase 1)
- SOS1 (SOS Ras/Rac guanine nucleotide exchange factor 1)
- SRC (SRC proto-oncogene, non-receptor tyrosine kinase)
- VAV1 (vav guanine nucleotide exchange factor 1)
